microRNA set: MSRB3
Species: Homo sapiens
Database: miEAA, miRTarBase mature

microRNAs (14):
- hsa-miR-1193
- hsa-miR-124-3p
- hsa-miR-1303
- hsa-miR-192-5p
- hsa-miR-193b-5p
- hsa-miR-197-3p
- hsa-miR-2392
- hsa-miR-4662a-5p
- hsa-miR-4676-5p
- hsa-miR-4716-5p
- hsa-miR-575
- hsa-miR-6843-3p
- hsa-miR-6848-3p
- hsa-miR-6858-3p
